Organism: Homo sapiens
Source: Harmonizome dataset TargetScan Predicted Nonconserved microRNA Targets
Set type: microRNA
Association: target gene-microRNA associations predicted using nonconserved miRNA seed sequences
Measurement: association by computational motif search

Genes (377):
ZNF776, SLC16A10, SZT2, MFAP5, TRIM6, TMEM86A, GUCA1C, NSMCE3, KDM7A, FAM50B, MYO15A, COG5, HOXD8, DCAF6, PIK3CA, MIB1, ANKRD55, C6orf15, LARP1B, MICA, CXCL1, CROT, SETD9, PLA2G3, ZNF77,
TCAIM, LRRC66, MED8, NFX1, ARL4D, PHF12, GSTM3, SLC45A2, EPS8, APOBEC4, MACIR, UQCC6, USB1, AIFM1, VPS35, ANKRD29, ZKSCAN1, CYBB, MLH1, TET2, DYRK2, ST7L, RFX3, PNN, JAK1,
HFE, SHC4, CYB5D2, PDE4D, KRTAP1-3, BCL2L15, GPCPD1, MTCP1, TPD52L3, CRHBP, PPM1L, TMEM62, ZNF629, THAP5, GPR65, MASP1, CT55, SMNDC1, HABP4, MRPL42, RBM44, ADAMTSL5, ZNF664-RFLNA, FYB2, BCLAF1,
MAGEH1, OXR1, WDR5B, RFLNA, ADAT2, CCP110, LGI2, RCOR3, MANEA, TRDN, TIMM17A, KIF5B, SERF1A, SLC15A2, ALDOB, BHMT, ZNF568, CLEC2B, KHK, KIR2DS5, SEC23A, SERF1B, LINC02874, SLC2A2, KIR2DS4,
ACADVL, POLE3, PKHD1, ERCC4, RNASE4, C2CD4A, KIR2DS2, ZNF250, SEMA3C, CEP55, FAM13B, PLAC8, PTPMT1, GLCE, GMCL1, CABLES1, ASB13, MBLAC2, AGGF1, GRM5, NHLRC2, ZFP1, LMOD3, GUCY1A1, HOXA11,
EPHA5, MED17, DRAM1, OLFM3, RNH1, H2AZ2, LAMP5, ABCG2, SCARA5, VSIG10L, ABCA10, ZC3H11A, MARCHF11, GOLGA7, ENTPD5, PDCD2, CYP4V2, CTSS, KIR3DS1, RPGR, GTPBP4, SAP18, KLHL24, FAHD1, ZNF474,
PTPRO, GDAP2, CNRIP1, ZIM3, SLC5A3, SPIDR, ATP6V1C2, GALNT15, MSL1, CAMK2N1, TRIM9, CATSPER2, ATP11AUN, SYT13, UQCC3, CILP, RBM34, TBC1D8B, OR51E1, LINC02914, RBBP9, GPR34, ZSCAN5B, AUNIP, ERBB3,
SDHAF3, SUSD1, DCUN1D4, CYB5R4, GNPDA2, SLC35D3, ATP6V1B2, CD36, GALNT3, ARHGAP20, TEX56P, RBM46, LRRC10, MYO19, CLLU1, ZNF532, LAMP3, XPNPEP3, KIR2DL1, ZNF239, RELA, NLRP3, BCL10, VPS53, NEUROD6,
PDE8A, STXBP1, NOL8, FAM13C, SAC3D1, KIR2DL2, MXD3, UFL1, SOX1, SAMD12, TMEM154, JMY, ITSN2, CYTH3, MCM10, AGTR2, ACVR1C, ESS2, IGHMBP2, PRAF2, NR4A3, FMN1, GNGT2, HECTD2, WHAMM,
C19orf44, PNPLA3, FMR1, RPS6KA5, RNASEL, CARF, CLEC4D, IDI2, NRCAM, DCAF5, PAF1, VWA5A, PRPF38A, GPR82, ALDH1L2, HNF4G, GLO1, BCAP29, RGS9BP, ANKRD45, BRWD1, SLC35F5, ADGRE2, FAM3C, SH2D7,
TCHHL1, SPACA4, CA12, FAM110C, KCNK15, PTK2, TGM2, ABRA, UBR3, TXNDC8, FGL2, IHO1, TMEM202, CLSTN1, DDIAS, TRMT9B, DMP1, CASP14, DDA1, AGPS, EZH1, AKAP19, ZNF229, PGRMC1, ZNF799,
C18orf32, SOCS5, MRPL24, SRRT, FNDC7, CACUL1, ABHD15, FEZ2, H2AJ, STBD1, MPZL2, SFTPA1, GABPB1, PPP3R2, ZNF737, SUZ12, DCTN4, PGBD5, SLC11A1, ARID4B, PLPPR5, SCIMP, MAGI1, KMT5B, COL4A2,
MYL12B, ACSBG2, PCDHAC1, GK5, ZNF711, PNLIPRP3, MYSM1, SEMA4D, AMOTL1, CEP164, TSEN2, PBK, CPNE1, MYO10, PRRG4, USP9X, DPF3, MARK1, MIR646HG, ZNF443, CA10, PRDM10, NSD2, DIP2A, DCLK1,
RPL17-C18orf32, MTURN, MARCHF5, DCUN1D5, GRIA1, CPA3, ZKSCAN8, PANX1, ZNF25, RABGAP1, AOPEP, SERPINA10, EGFR, FBXO40, KAZN, PCDHA3, PCDHA1, APCS, PCDHA6, PCDHA7, PCDHA2, GHITM, PCDHAC2, PON2, BTN3A1,
SLK, DYNC1LI2, RNF169, KBTBD8, PCDHA4, PCDHA5, PCDHA8, SH3TC2, SPATA31D4, PCDHA12, PCDHA11, PCDHA10, ZNF236, CHMP3, C9orf72, PCDHA13, DPY19L3, PLAC1, PCDHA9, RNF103-CHMP3, CARINH, ALCAM, IRF5, RPS20, ANK2,
PCDH9, C16orf89

Set: hsa-miR-302d
Link: http://www.targetscan.org/cgi-bin/targetscan/vert_70/targetscan.cgi?mirg=hsa-miR-302d
